# JRKL

Organism: Homo sapiens
Source: miEAA, miRTarBase mature

microRNAs (16):
hsa-miR-1244 hsa-miR-216a-5p hsa-miR-3688-3p hsa-miR-371a-5p hsa-miR-371b-5p hsa-miR-372-5p hsa-miR-373-5p hsa-miR-3973 hsa-miR-4261 hsa-miR-431-5p hsa-miR-4477a hsa-miR-4635 hsa-miR-5003-3p hsa-miR-5585-3p hsa-miR-616-5p hsa-miR-6814-5p
